Organism: Arabidopsis thaliana
Source: Gene Ontology annotations
Aspect: biological process
Evidence codes: IEP expression pattern; IMP mutant phenotype

Genes annotated directly (7):
- AGB1 (GTP binding protein beta 1): acts upstream of or within, IMP PMID:20671112
- CNGC19 (cyclic nucleotide gated channel 19): involved in, IEP PMID:37332691
- TAT3 (tyrosine aminotransferase 3): involved in, IEP PMID:37332691
- RHD2 (NADPH/respiratory burst oxidase protein D): acts upstream of or within, IMP PMID:19220789
- AT1G76640 (Calcium-binding EF-hand family protein): involved in, IEP PMID:37332691
- AT3G44870 (S-adenosyl-L-methionine-dependent methyltransferases superfamily protein): involved in, IEP PMID:37332691
- WRKY46 (WRKY DNA-binding protein 46): involved in, IEP PMID:37332691

Further genes annotated to more specific terms (8):
LecRK-I.9, MYC4, COI1, SR1, NPR1, EIN2, MYC3, MYC2

GO term: response to ATP
Any process that results in a change in state or activity of a cell or an organism (in terms of movement, secretion, enzyme production, gene expression, etc.) as a result of an ATP (adenosine 5'-triphosphate) stimulus.
Identifier: GO:0033198
Synonyms: response to adenosine 5'-triphosphate; response to adenosine triphosphate
Parent terms: is a response to purine-containing compound; is a response to organophosphorus; is a response to oxygen-containing compound
Child terms with annotated genes: cellular response to ATP (8)
